ZNF510
Homo sapiens, miEAA, NPInter mature

microRNAs (11):
hsa-miR-1183, hsa-miR-193a-3p, hsa-miR-193b-3p, hsa-miR-20b-3p, hsa-miR-30a-3p, hsa-miR-30b-3p, hsa-miR-30c-1-3p, hsa-miR-30d-3p, hsa-miR-30e-3p, hsa-miR-376a-5p, hsa-miR-495-3p
